GO0006376 mrna splice site selection
Homo sapiens, miEAA, miRWalk GO mature

microRNAs (31):
- hsa-miR-99a-5p
- hsa-let-7a-5p
- hsa-miR-92a-3p
- hsa-miR-149-5p
- hsa-miR-124-3p
- hsa-miR-1-3p
- hsa-miR-505-3p
- hsa-miR-193b-3p
- hsa-miR-192-5p
- hsa-miR-30d-5p
- hsa-miR-29c-3p
- hsa-miR-1236-3p
- hsa-miR-148b-3p
- hsa-miR-26b-5p
- hsa-miR-1301-3p
- hsa-miR-7-5p
- hsa-miR-103a-3p
- hsa-miR-183-5p
- hsa-miR-423-3p
- hsa-miR-744-5p
- hsa-miR-484
- hsa-miR-10a-5p
- hsa-miR-335-5p
- hsa-miR-133b
- hsa-miR-186-5p
- hsa-miR-215-5p
- hsa-miR-16-5p
- hsa-miR-10b-5p
- hsa-miR-935
- hsa-miR-18a-5p
- hsa-miR-18a-3p
